Organism: Homo sapiens
Source: Harmonizome dataset GO Biological Process Annotations 2025
Set type: biological process
Association: gene-biological process associations from curated gene annotations
Measurement: association by literature curation

Genes (16):
- PLEKHA8 (pleckstrin homology domain containing A8)
- ABCA13 (ATP binding cassette subfamily A member 13)
- VAPA (VAMP associated protein A)
- PLTP (phospholipid transfer protein)
- ABCA12 (ATP binding cassette subfamily A member 12)
- OSBP (oxysterol binding protein)
- SFTPA2 (surfactant protein A2)
- GLTP (glycolipid transfer protein)
- ABCB4 (ATP binding cassette subfamily B member 4)
- ABCB1 (ATP binding cassette subfamily B member 1)
- SGPP1 (sphingosine-1-phosphate phosphatase 1)
- GLTPD2 (glycolipid transfer protein domain containing 2)
- CPTP (ceramide-1-phosphate transfer protein)
- CLN3 (CLN3 lysosomal/endosomal transmembrane protein, battenin)
- ABCA2 (ATP binding cassette subfamily A member 2)
- CERT1 (ceramide transporter 1)

Set: ceramide transport
The directed movement of ceramides into, out of or within a cell, or between cells, by means of some agent such as a transporter or pore. Ceramides are a class of lipid composed of sphingosine linked to a fatty acid. (Gene Ontology, GO_0035627)
Link: http://amigo.geneontology.org/amigo/term/GO:0035627
